Transcription factor: TFAP4 (transcription factor AP-4) (part 1 of 7)
Species: Homo sapiens
Database: UniBind robust binding sites
Method: ChIP-seq peaks with a well-placed motif match, within 1000 bases of a transcription start site; from most of the collection's experiments

Genes with a site, most supported first (17197):
LINC02606, MTHFR, HMGCL, DHDDS, HMGN2, GPN2, WDTC1, ENSG00000224311, TAF12, ENSG00000229388, SRSF4, BSDC1, S100PBP, YARS1, CLSPN, CCDC30, PLK3, UROD, NASP, ENSG00000289407, MAST2, SCP2, ITGB3BP, EFCAB7, LRRIQ3,
FPGT, FPGT-TNNI3K, MIGA1, RNA5SP21, DNAJB4, AC103591.3, BCL10, ENSG00000223653, HS2ST1, EVI5, TAF13, WDR3, GDAP2, SEC22B, VPS45, ENSG00000285184, TARS2, ENSG00000203804, ENSG00000289457, ARNT, PSMD4, TDRKH, TDRKH-AS1, S100A11, S100A2,
ADAR, SHC1, CKS1B, SLC50A1, FDPS, GLMP, F11R, USF1, ENSG00000289121, DEDD, PPOX, ENSG00000290115, ENSG00000289141, DUSP12, BLZF1, NME7, SLC19A2, Z99572.1, SCYL3, SUCO, TOR1AIP1, AL353708.3, CEP350, AL353708.1, XPR1,
RO60, UCHL5, NAV1, ENSG00000228288, AC098934.4, PIK3C2B, TMCC2, PACC1, AC092803.1, AC092803.4, DUSP10, RN7SKP49, ZNF678, ZNF672, KIN, ATP5F1C, PRPF18, SUV39H2, ENSG00000272853, DNAJC1, ACBD5, RAB18, SVIL-AS1, LOC105376473, ZNF33B,
LOC105378268, BMS1, ADO, NRBF2, JMJD1C, AC022387.2, HNRNPH3, PBLD, PSAP, ZSWIM8, IFIT2, CPEB3, MARCHF5, KIF11, GOT1, GOT1-DT, SLF2, AL138762.1, SHOC2, BBIP1, GPAM, CCDC186, MIR2110, CACUL1, WDR11,
WDR11-DT, C10orf88, SLC25A22, PANO1, SMPD1, ZNF143, LINC02709, LOC124902629, ENSG00000289919, PIK3C2A, DNAJC24, DCDC1, TCP11L1, CSTF3, CSTF3-DT, IFTAP, RAG2, TTC17, AC087276.2, LINC02716, NR1H3, ACP2, FAM111A, LINC02733, B3GAT3,
MARK2, MACROD1, SYVN1, SLC25A45, MALAT1, GAL3ST3, DPP3, ENSG00000255517, LRFN4, KDM2A, POLD4, DHCR7, DHCR7-DT, RNF121, XNDC1N, XNDC1N-ZNF705EP-ALG1L9P, CLPB, ARAP1, SPCS2, XRRA1, UVRAG, ENSG00000255507, MYO7A, RAB30, RAB30-DT,
CCDC90B, ENSG00000255234, PICALM, CHORDC1, ENSG00000280367, CEP295, AASDHPPT, KBTBD3, ZPR1, HMBS, USP2-AS1, USP2, VWA5A, FERRY3, RAD51AP1, COPS7A, AC125494.3, ENSG00000288814, CREBL2, ENSG00000244573, ATF7IP, ENSG00000290040, RECQL, GOLT1B, MED21,
PPHLN1, ZCRB1, LIMA1, SLC61A1, COPZ1, STAT2, TIMELESS, BAZ2A, OS9, LEMD3, LOC124902953, MDM2, TPH2, TMTC2, AC091214.1, HCFC2, GLT8D2, POLR3B, ALKBH2, MVK, MMAB, ARPC3, SIRT4, MLEC, ACADS,
PSMD9, ENSG00000256950, AC069503.4, VPS33A, ENSG00000256861, ENSG00000280138, HMGB1, HSPH1, N4BP2L2, WBP4, COG3, SUCLA2, NUDT15, CAB39L, SETDB2, UBAC2, UBAC2-AS1, TM9SF2, ENSG00000203441, SLC7A8, HOMEZ, BCL2L2, BCL2L2-PABPN1, SRP54, ENSG00000258704,
PPP2R3C, PRORP, ENSG00000258790, TRAPPC6B, MIA2, KLHL28, TOGARAM1, RPS29, LRR1, MGAT2, TRMT5, SLC38A6, HIF1A, ENSG00000258777, SPTB, MAX, ATP6V1D, EIF2S1, ACTN1, ALDH6A1, LIN52, TTLL5, ERG28, ENSG00000284959, AL136040.2,
CALM1, SNHG10, BDKRB2, ENSG00000258691, HSP90AA1, WDR20, ANKRD9, VPS18, CHAC1, EXD1, CHP1, TMEM87A, GANC, MFAP1, SPG11, SECISBP2L, USP8, MAPK6, MAPK6-DT, ATOSA, DNAAF4, DNAAF4-CCPG1, POLR2M, RNF111, VPS13C,
ENSG00000259251, RPS27L, TRIP4, AAGAB, IQCH, CALML4, ENSG00000245750, MAN2C1, ENSG00000260274, SNUPN, ENSG00000260235, SNHG21, AC105339.6, ENSG00000176700, ENSG00000291159, PDE8A, ISG20, ABHD2, AC013565.3, RCCD1, ENSG00000258384, FAM234A, ECI1, ENSG00000289281, SEC14L5,
VPS35L, REXO5, ERI2, PALB2, DCTN5, TBC1D10B, ENSG00000280160, VKORC1, ENSG00000255439, SHCBP1, ENSG00000260249, RPGRIP1L, FTO, CENPT, MIR6773, AARS1, DDX19B, ENSG00000279123, ZNF23, ENSG00000247324, CFDP1, AC009163.7, MAF, GAN, ENSG00000289067,
OSGIN1, KLHDC4, ENSG00000279812, GABARAP, ENSG00000279641, SHBG, SAT2, CHD3, CNTROB, KRABD2, AC135178.4, CFAP52, STX8, ENSG00000251537, AC005324.5, FLCN, ENSG00000264187, B9D1, AC124066.1, FAM222B, ERAL1, AC104564.4, RPL19, EIF1, STAT3,
NAGLU, ENSG00000266929, TUBG2, VAT1, ENSG00000262879, KPNB1, KPNB1-DT, CUEDC1, TRIM37, LOC124904039, TUBD1, RPS6KB1, USP32, BCAS3, MED13, ENSG00000289293, SNORD104, SNHG25, SNORA50C, ENSG00000281311, CEP95, WIPI1, KCTD2, ATP5PD, SMIM5,
H3-3B, PRPSAP1, ENSG00000279886, NPLOC4, TGIF1, ENSG00000262001, ESCO1, AC011731.1, RIOK3, TTC39C, RNF125, ENSG00000263917, RMP24, ENSG00000278986, PIK3C3, SMAD2, WDR7, TXNL1, NEDD4L, RPLP0P12, PHLPP1, ABCA7, ADAT3, SCAMP4, AP3D1,
SGTA, DAPK3, DPP9, GPR108, TRIP10, ENSG00000267986, PPAN, PPAN-P2RY11, RAB3D, CCDC159, TMEM205, CALR, RFX1, AC022098.4, ENSG00000269516, TPM4, MRPL34, ANO8, GTPBP3, MVB12A, AC010319.3, NUDT19, ENSG00000267475, ENSG00000289378, ZNF181,
AC020910.5, GRAMD1A, ZNF540, ZNF571, PSMD8, SUPT5H, SERTAD3, SERTAD3-AS1, RAB4B, ENSG00000171570, ZNF226, AC138470.2, ZNF235, PPP1R13L, SIX5, SLC1A5, SELENOW, TMEM143, SYNGR4, FUZ, PTOV1, PTOV1-AS1, ZNF211, LDAH, EFR3B,
YPEL5, RASGRP3, ENSG00000119812, HEATR5B, GPATCH11, HNRNPLL, DHX57, MORN2, PSME4, ACYP2, RTN4, COMMD1, SPRED2, NAGK, AC007881.3, SFXN5, DNAH6, EIF2AK3, RPIA, ZNF514, ZNF2, ENSG00000289685, TMEM127, TXNDC9, PDCL3,
UGGT1, ENSG00000289982, PLEKHB2, MMADHC, MMADHC-DT, WDSUB1, HAT1, AC074286.1, NFE2L2, RBM45, DNAH7, STK17B, CLK1, ALS2, NBEAL1, CTDSP1, ABCB6, SP100, HJURP, CSNK2A1, FKBP1A, ENSG00000274322, MIR6869, ITPA, ENSG00000289494,
PCNA, ZNF133, XRN2, AL117332.1, HM13-AS1, TTLL9, TP53RK, ENSG00000271784, AL161937.1, LINC01275, PFDN4, CFAP298, CFAP298-TCP10L, RCAN1, ENSG00000288711, LINC01426, MORC3, AP000692.2, PDXK, ITGB2, SLC19A1, ADA2, MIR648, CRKL, ASCC2,
Z82244.2, HMOX1, MIR6819, SREBF2, PACSIN2, PPP6R2, OGG1, FANCD2, ENSG00000291078, HACL1, BTD, NEK10, AC099535.2, CMTM7, TCAIM, AC104187.1, PTPN23, PTPN23-DT, CDC25A, SLC25A20, USP4, RBM6, GNAI2, HYAL3, NAA80,
TUSC2, NPRL2, CYB561D2, ENSG00000272104, TMF1, ARL6IP5, GBE1, CGGBP1, C3orf38, RPL24, ENSG00000244119, RMP64, NEPRO-AS1, USF3, B4GALT4, RABL3, GTF2E1, POLQ, FAM162A, PARP9, DTX3L, PDIA5, SNX4, TPRA1, DNAJC13,
TOPBP1, ENSG00000291042, PCCB, AC117394.2, ENSG00000289885, MISO1, NMD3, PDCD10, SERPINI1, SEC62, FHL1P1, PARL, RPSAP31, ENSG00000283765, MAP3K13, TNK2, ENSG00000224614, PCYT1A, MRFAP1L1, ATP10D, ENSG00000286294, BMP2K, ANTXR2, WDFY3, WDFY3-AS2,
PPM1K, PPM1K-DT, FAM13A, SMARCAD1, SMARCAD1-DT, MTTP, TRMT10A, PPP3CA, PPP3CA-DT, MANBA, UBE2D3, ENSG00000288913, ELOVL6, BBS12, ENSG00000224786, AFG2A, NUDT6, ENSG00000145391, AC112236.2, ANAPC10, ABCE1, ENSG00000285713, LRBA, PLRG1, C4orf46,
CENPU, UFSP2, CFAP96, LINC02226, MIR4458HG, AC091965.1, LOC100419318, GOLPH3, ENSG00000272086, TARS1, ENSG00000249572, PELO-AS1, ARL15, ENSG00000288957, MTREX, DHX29, LOC101928505, CCNB1, AC010273.2, POC5, AC123595.1, AC123595.2, AC093298.2, RFESD, CAST,
DMXL1, ENSG00000249494, HSD17B4, DDX46, MACROH2A1, ETF1, ENSG00000289155, MATR3, ANKHD1, ANKHD1-DT, ANKHD1-EIF4EBP3, WDR55, RNF14, SLC36A1, CNOT8, ENSG00000253978, CPEB4, GRK6, DDX41, ZNF354B, MAML1, TPMT, KDM1B, LINC02980, ENSG00000290009,
POM121L2, CMTR1, KLHDC3, MEA1, DNPH1, ABCC10, DRC5, CDC5L, MCM3, ZNF451, EEF1A1, TENT5A, PNISR, ENSG00000228506, BEND3, SESN1, CEP57L1, CD164, AL359711.2, ENSG00000228624, NT5DC1, LOC124901385, TBC1D32, STX7, MAP7,
TNFAIP3, ENSG00000237499, VTA1, NMBR, LTV1, PPIL4, FBXO5, AL080276.2, MIR4466, AL355297.2, RBAK, RBAK-RBAKDN, RPA3, COXFA4, AC007029.1, TAX1BP1, TAX1BP1-AS1, FKBP14, LSM5, MATCAP2, ANLN, OGDH, RABGEF1, AC027644.3, ELN,
RSBN1L, STEAP4, CLDN12, ENSG00000273299, AKAP9, VPS50, ZNF789, ZSCAN21, ZCWPW1, MEPCE, TSC22D4, FIS1, PNPLA8, SAMTOR, IQUB, POT1, ENSG00000224897, ARF5, EXOC4, TMEM140, CREB3L2, TCAF1, CDK5, SLC4A2, UBXN8,
DDHD2, AC084024.4, IKBKB, IKBKB-DT, YTHDF3, ENSG00000270673, MTFR1, AC084082.1, ENSG00000275386, AZIN1, ENSG00000253320, ENSG00000289653, ATP6V1C1, AP003550.1, EBAG9, EBAG9UORF, ENSG00000253438, ENSG00000229140, MINCR, PARP10, CD274, ERMP1, KDM4C, CCDC171, IFT74,
GALT, ENSG00000258728, TOMM5, ENSG00000256966, ENSG00000289159, PCSK5, UBQLN1, UBQLN1-AS1, CDK20, SEC61B, ALG2, LRRC37A5P, DNAJC25, DNAJC25-GNG10, ATP6V1G1, NDUFA8, MORN5, RBM18, MRRF, PDCL, MIR181A2HG, HSPA5, HSPA5-DT, NIBAN2, STXBP1,
SLC25A25, URM1, ENSG00000204055, UBE2V1P4, ENSG00000289000, PIGA, MBTPS2, RBM3, AC115618.1, HDAC6, WDR45, ENSG00000288053, LINC01278, PJA1, PHKA1, PBDC1, APOOL, CENPI, PSMD10, ATG4A, RAP2C, RAP2C-AS1, IDH3G, SSR4, RPL10,
AC245140.2, DKC1, RNF223, ATAD3A, CEP104, DFFB, ACOT7, NOL9, TAS1R1, PHF13, DNAJC11, PGD, CLCN6, TMEM51, TMEM51-AS1, UBR4, EMC1-AS1, ENSG00000158747, MICOS10, MICOS10-DT, ENSG00000270136, RNF186, RNF186-AS1, LINC00339, LINC01635,
ENSG00000289694, ASAP3, GALE, CLIC4, SYF2, AL031432.4, SLC9A1, SYTL1, SMPDL3B, XKR8, AL512288.1, TRNAU1AP, LINC01778, TMEM39B, AL445248.1, AC114489.1, TMEM54, RNF19B, STK40, MANEAL, SF3A3, MACF1, AC093151.8, TMEM125, C1orf210,
B4GALT2, TMEM53, ARMH1, RPS8, AL592166.1, SNORD55, DYNLT4, ENSG00000290041, HECTD3, TESK2, ENSG00000288208, PIK3R3, CDKN2C, FAF1, RNF11, TTC39A, TTC39A-AS1, CC2D1B, AL513218.2, NDC1, LINC01767, OMA1, AL035411.3, LOC101926907, ENSG00000290013,
ENSG00000237352, MIER1, ENSG00000238139, TTLL7, SPATA1, GNG5, LRRC8D, DIPK1A, ENSG00000289544, DR1, ENSG00000223745, BCAR3, ARHGAP29-AS1, FRRS1, AGL, SLC71A1, ENSG00000288826, TRMT13, SASS6, PRMT6, SLC25A24, ENSG00000280186, SARS1, ATXN7L2, GSTM3,
LAMTOR5, LAMTOR5-AS1, CIMAP3, ST7L, MOV10, DCLRE1B, AP4B1, ANKRD35, ENSG00000244619, HJV, BOLA1, ECM1, GOLPH3L, CDC42SE1, TUFT1, AL365436.2, RORC, SLC39A1, AL162591.2, RAB25, ENSG00000289593, MRPL24, TAGLN2, IGSF9, NECTIN4,
KLHDC9, NDUFS2, NUF2, RGS5, LOC127814295, MGST3, F5, FMO4, PIGC, RABGAP1L, RABGAP1L-DT, TOR3A, AL355482.1, SMG7, SMG7-AS1, ENSG00000223847, CDC73, LOC124900414, TMEM9, ELF3, ENSG00000234678, ARL8A, LGR6, TMEM183A, EIF2D,
C1orf116, PFKFB2, YOD1, NSL1, TATDN3, RPS6KC1, PROX1, PROX1-AS1, PTPN14, BPNT1, MTARC1, ENSG00000227925, MIA3, CAPN2, SRP9, LIN9, MRPL55, GUK1, RN7SKP276, ABCB10, TTC13, SLC35F3, LINC01132, RBM34, ENSG00000289114,
CHRM3, TFB2M, CNST, AHCTF1, ENSG00000290683, WDR37, AL513303.1, NET1, TASOR2, TAF3, DHTKD1, CDC123, NUDT5, ENSG00000235410, CDNF, HSPA14, MSANTD7, DCLRE1C, AL158211.3, ZNF438, ZEB1, ZEB1-AS1, ZNF25, ZNF25-DT, ENSG00000285712,
ZNF487, ERCC6, CCDC6, ARID5B, REEP3, DNA2, VPS26A, SGPL1, ENSG00000289738, ASCC1, ANAPC16, NUDT13, DNAJC9, DNAJC9-AS1, ANXA7, BMS1P4-AGAP5, GLUD1P3, BMS1P4, ENSG00000290737, VCL, ADK, TSPAN14, ENSG00000221042, ENTPD1-AS1, GOLGA7B,
GOLGA7B-DT, BLOC1S2, OLMALINC, ENSG00000289301, ARMH3, SLC68A1, ARL3, SFXN2, ENSG00000166272, CNNM2, LOC107984265, PDCD11, ATP5MK, VWA2, SHTN1, AC023283.1, NANOS1, LINC03036, TIAL1, AC063960.1, TACC2, PLEKHA1, PTPRE, ENSG00000289568, PKP3,
SIGIRR, CTSD, AC068580.1, OSBPL5, ART1, RHOG, STIM1, STIM1-AS1, AC090587.2, MIR4687, TRIM21, ENSG00000291144, ENSG00000270435, TRIM3, TAF10, TPP1, AC091564.6, DENND2B, IPO7, ZNF143-AS1, AMPD3, COPB1, SAAL1, ENSG00000255254, E2F8,
CAPRIN1, LOC101929918, NAT10, ABTB2, AC090692.3, API5, CRY2, CKAP5, LRP4-AS1, CELF1, TIMM10, MED19, TMX2, TMX2-CTNND1, OSBP, ENSG00000255139, CYB561A3, TMEM138, FADS2, FADS1, ENSG00000289562, GPR137, EHD1, PPP2R5B, SPTBN2,
PC, AP003419.2, RAD9A, ACY3, ALDH3B1, C11orf24, LOC105369363, ENSG00000256007, P2RY6, FAM168A, PLEKHB1, C2CD3, PPME1, SLCO2B1, GDPD5, PCF11, CCDC83, ENSG00000279742, C11orf65, C11orf52, TIMM8B, SDHD, ENSG00000255292, PAFAH1B2, ENSG00000254678,
AP000757.2, ARCN1, ENSG00000255239, BCL9L, RN7SL688P, DPAGT1, SC5D, RPUSD4, SIRAL1, ENSG00000240121, PRDM10, PRDM10-DT, SNX19, LOC124902860, AC005865.2, ENSG00000291189, TIGAR, AKAP3, NDUFA9, ENSG00000255639, CD9, SCNN1A, VAMP1, NCAPD2, MRPL51,
PTPN6, CLSTN3, AC018653.3, PEX5, AC018653.1, LINC00612, A2M-AS1, GABARAPL1, MANSC1, EPS8, DERA, LDHB, ENSG00000285854, AC022509.4, PPFIBP1, CAPRIN2, AMN1, AMN1-AS1, YARS2, AC087588.3, CPNE8, ENSG00000257718, KIF21A, ENSG00000273015, SLC38A2,
TMEM106C, ENSG00000279840, TUBA1B, ENSG00000258017, LARP4, ATF1, TMT1A, ENSG00000289695, SLC11A2, POU6F1, DAZAP2, KRT8, MYG1, MYG1-AS1, TARBP2, AC023509.3, CALCOCO1, CISTR, CBX5, ENSG00000289854, NEUROD4, TMT1B, PYM1, ERBB3, ENSG00000144785,
CNPY2, LOC124902947, ARHGAP9, DCTN2, PIP4K2C, CDK4, METTL1, EEF1AKMT3, ENSG00000257921, TMBIM4, ENSG00000228144, DYRK2, FAABTP, TBC1D15, BBS10, AC138123.1, MIR5700, METAP2, ARL1, NT5DC3, ENSG00000257327, CHST11, ALDH1L2, ABTB3, SVOP,
ENSG00000279630, TCHP, GPN3, FAM216A, ERP29, TRAFD1, SDSL, MAP1LC3B2, AC125603.1, RNU4-1, COQ5, P2RX7, TMEM120B, DIABLO, ABCB9, KMT5A, SNRNP35, ZNF26, TNFRSF19, AL353648.1, USPL1, TEX26-AS2, RFXAP, PROSER1, NHLRC3,
ENSG00000280357, ZC3H13, CPB2-AS1, ENSG00000176124, DLEU2, ENSG00000275559, ENSG00000276089, RBM26, RBM26-AS1, GPR180, ENSG00000234267, LIG4, ADPRHL1, TEP1, RN7SL650P, TRD-AS1, ABHD4, AC243965.2, RNU6-1138P, RNF212B, NRL, DCAF11, IPO4, AL136295.17, DHRS1,
NOP9, SDR39U1, ENSG00000258744, MIA2-AS1, PRPF39, PRPF39-DT, ENSG00000214900, DMAC2L, TXNDC16, GPR137C, GNPNAT1, GNPNAT1-DT, GMFB, MAPK1IP1L, AP5M1, EXOC5, NAA30, PSMA3, TIMM9, KIAA0586, PCNX4, PCNX4-DT, SGPP1, CHURC1-FNTB, CHURC1,
FUT8, ENSG00000276116, PALS1, RDH11, EXD2, ADAM21, SYNJ2BP, SYNJ2BP-COX16, ZFYVE1, ABCD4, IRF2BPL, AC007686.3, TMEM63C, SNW1, SLIRP-OT1, GLRX5, CCNK, SETD3, AL160313.1, CYP46A1, PPP2R5C, ENSG00000259088, AL118558.3, ENSG00000289482, ZNF839,
FMN1, DPH6, DPH6-DT, TSLIG3B, FSIP1, LOC105370941, BMF, RAD51, RAD51-AS1, GCHFR, C15orf62, ENSG00000251161, NDUFAF1, PLA2G4B, PLA2G4F, SNAP23, SERF2, SHF, RNU6-90P, CCPG1, PIERCE2, MINDY2, MINDY2-DT, ENSG00000259564, USP3,
SNX1, CLPX, MAP2K1, SNAPC5, MIR4512, SMAD3-AS1, CORO2B, UACA, PKM, CSK, MIR4513, CHRNA5, ABHD17C, AC115102.1, MRPS11, MRPL46, ZNF710-AS1, U7, RN7SL346P, ZNF774, LINC01585, BLM, CRTC3-AS1, UNC45A, HDDC3,
FAM174B, CHD2, MIR3175, ENSG00000258754, MCTP2, LOC124903567, MPG, BAIAP3, AL133297.1, LOC105371046, MAPK8IP3, HAGH, FAHD1, ENSG00000215154, LOC652276, LOC101929566, NAA60, ENSG00000263212, LOC105371062, TFAP4, CDIP1, ENSG00000285952, UBN1, USP7-AS1, NUBP1,
ENSG00000289073, ZC3H7A, MRTFB, POLR3E, USP31, COG7, LOC124903667, UBFD1, EARS2, ENSG00000262587, LCMT1P1, AC133552.5, LCMT1, LCMT1-AS1, KDM8, SPNS1, ENSG00000261067, CDIPT, CDIPTOSP, AC120114.2, ENSG00000288983, ZNF668, ZNF843, NETO2, ENSG00000260281,
ABCC11, LONP2, LOC105371240, HEATR3, ENSG00000259843, CYLD, MIR3181, ENSG00000245694, ADGRG1, KIFC3, LOC388282, CFAP20, ENSG00000260927, GINS3, AC009118.2, CMTM4, NAE1, ENSG00000262691, ATP6V0D1, ATP6V0D1-DT, GFOD2, NUTF2, DUS2, DDX28, VPS4A,
FCSK, ZNF19, TAT-AS1, PHLPP2, IST1, DHODH, MLKL, FA2H, BCAR1, ENSG00000291051, WWOX, ENSG00000259867, AC099524.1, ENSG00000289733, MLYCD, IL17C, ZNF778, ZNF778-DT, DEF8, DBNDD1, MYO1C, CTNS, SHPK, ENSG00000262304, MYBBP1A,
SPAG7, AC004771.4, ZNF594, ZNF594-DT, DERL2, MIS12, PIMREG, ASGR1, DLG4, ACADVL, TMEM256, ENSG00000262481, TNFSF13, AC016876.3, ALOXE3, VAMP2, MYH10, USP43, AC118755.2, PMP22, TTC19, ZSWIM7, AC104024.4, DRG2, SHMT1,
AKAP10, SPECC1, NATD1, ENSG00000289453, LINC03146, RPL23A, SNORD42B, TLCD1, AC010761.6, TRAF4, AC010761.2, MYO18A, ENSG00000263370, AC005562.1, ENSG00000248121, ENSG00000290395, RNF135, AC138207.4, RHOT1, C17orf75, MYO1D, MYO1D-DT, ORMDL3, LRRC3C, AC090844.2,
TOP2A, ODAD4, RAB5C, ENSG00000267261, ENSG00000267658, CAVIN1, COASY, RPL27, TMEM101, GRN, HEXIM2, ENSG00000224505, SP6, NFE2L1, ATP5MC1, MRPL27, EME1, EPN3, ANKRD40CL, MIR8059, TOB1, TOB1-AS1, VEZF1, ENSG00000280233, SUPT4H1,
RNF43, MTMR4, ENSG00000289147, RAD51C, TEX14, IGBP1C, MIR4729, HEATR6, ENSG00000267416, LOC100996660, AC025048.7, AC025048.1, NOL11, MAP2K6, ENSG00000267653, ENSG00000227036, MIF4GD, SLC25A19, GRB2, WBP2, ACOX1, TEN1, TEN1-CDK3, UBALD2, RHBDF2,
LOC105274304, JMJD6, METTL23, SEPTIN9, TMC6, ENSG00000267737, CYTH1, LINC01978, TYMS, ENSG00000176912, AP001178.1, NDC80, METTL4, MYL12A, AP005329.3, TWSG1, TWSG1-DT, VAPA, GNAL, ENSG00000267239, AC018697.1, TAF4B, LOC112268208, ZSCAN30, ZNF271P,
AC011815.1, ZNF396, MOCOS, COSMOC, SIGLEC15, ARK2N, C18orf32, AC100778.3, MIR1539, ENSG00000267322, MYO5B, SMAD4, MBD2, RAB27B, NARS1, AC064801.1, BCL2, PLPP2, PTBP1, PLK5, AC027307.1, MBD3, GTF2F1, MIR6790, MIR6791,
INSR, ARHGEF18, ZNF559, ZNF559-ZNF177, ENSG00000196605, EIF3G, ENSG00000167807, FDX2, KRI1, AP1M2, QTRT1, KANK2, EPOR, ELOF1, ZNF491, AC008543.5, ZNF136, ZNF799, ENSG00000268744, ZNF443, ENSG00000268870, PRDX2, THSD8, SYCE2, MIR5695,
ASF1B, ADGRL1-AS1, ADGRE5, GIPC1, NDUFB7, ADGRE3, WIZ, AP1M1, AC020911.3, NWD1, COLGALT1, MAP1S, ENSG00000273654, MAST3, IQCN, GDF15, REX1BD, ENSG00000259242, LPAR2, GMIP, ZNF708, LINC00662, LINC02987, POP4, PDCD2L,
LSR, SDHAF1, CAPNS1, ZNF383, ZNF570, ZNF569, ZNF607, ENSG00000267552, ECH1, PAF1, MED29, DLL3, SNRPA, ACTMAP, RPS19, RABAC1, CIC, ZNF575, ZNF576, IRGQ, SRRM5, ZNF45, MIR4531, TRAPPC6A, BLOC1S3,
DACT3-AS1, NAPA, PLA2G4C, SULT2B1, BCL2L12, IRF3, RNU6-841P, IL4I1, ATF5, NUP62, ENSG00000269388, LINC01530, AC010327.5, AC010327.7, PPP6R1, HSPBP1, AC020922.4, U2AF2, ZNF304, AC005261.2, ZNF772, ENSG00000268163, ENSG00000268266, ZSCAN22, LOC105372480,
RNF225, RPL23AP79, RSAD2, CMPK2, ENSG00000236790, ENSG00000243491, NOL10, RN7SL832P, SLC66A3, GREB1, PUM2, FAM228B, KHK, NRBP1, MRPL33, FOSL2, LOC100505774, TRMT61B, STRN, SOCS5, ENSG00000222005, MSH2, PUS10, PEX13, EHBP1,
UGP2, VPS54, AC012368.1, ETAA1, LINC01829, PNO1, DNAAF10, DYSF, PRADC1, CCT7, RTKN, TTC31, CCDC142, SUCLG1, ENSG00000289076, AC022210.2, Y_RNA, VAMP8, ENSG00000229498, POLR1A, PTCD3, IMMT, AC009309.1, TSGA10, AC079447.1,
C2orf15, EIF5B, TSLIG2, ENSG00000272994, POLR1B, LINC01191, ENSG00000226856, LIMS2, GPR17, GPR39, CCNT2, ENSG00000224043, RBM43, RIF1, ACVR1, MARCHF7, AC009961.1, PSMD14-DT, PSMD14, IFIH1, GCA, GAD1, AC007405.2, METAP1D, ITGA6,
CIRSR, SCRN3, AGPS, AGPS-DT, NCKAP1, NUP35, HIBCH, STAT1, NABP1, ENSG00000288900, PGAP1, HSPD1, MOB4, BZW1, BZW1-AS1, CFLAR, CFLAR-AS1, ICA1L, ABI2, TMBIM1, DNAJB2, DNPEP, STK11IP, CT75, WDFY1,
ENSG00000286239, ENSG00000230385, ENSG00000235013, COPS7B, PDE6D, EFHD1, ENSG00000279218, RAB17, RAB17-DT, RAMP1, SCLY, AGXT, FAM110A, SLC4A11, AL109976.1, SPEF1, CDC25B, LINC01730, AP5S1, PLCB4, TASP1, ESF1, NDUFAF5, BFSP1, KAT14,
NXT1, LINC01431, ABHD12, GINS1, ENSG00000289875, ID1, CBFA2T2, ZNF341, LOC124904890, EIF6, RAB5IF, RBL1, AL136172.1, L3MBTL1, AL021578.1, RNU6ATAC38P, ACOT8, ZSWIM3, CTSA, RNU6-563P, SNORD12, ENSG00000277967, KCNB1, UBE2V1, RIPOR3-AS1,
GNAS, MTG2, ENSG00000289537, PTK6, LTN1, RWDD2B, CCT8, ENSG00000156273, CLDN14-AS1, ENSG00000289221, VPS26C, AP001412.1, UMODL1-AS1, TFF3, NDUFV3, HSF2BP, RRP1B, ADARB1, IL17RA, CECR3, BCL2L13, ATP6V1E1, UFD1-AS1, C22orf39, PPM1F,
ENSG00000224086, KIAA1671, ZNRF3, KREMEN1, CASTOR1, OSBP2, LIMK2, SFI1, ENSG00000230866, TOM1, AL008635.1, APOL6, APOL2, AL022313.2, GGA1, PLA2G6, PDGFB, ADSL, ENSG00000284431, RANGAP1, ZC3H7B, TEF, SNU13, C22orf46P, POLDIP3,
Z93241.1, RNU12, ARFGAP3, PRR5, PRR5-ARHGAP8, NUP50, NUP50-DT, ENSG00000231711, MOV10L1, TRABD, LOC124906209, LMCD1, ENSG00000227110, SETD5, EMC3, ENSG00000291224, MKRN2OS, RAF1, IQSEC1, ANKRD28, TBC1D5, SGO1, ENSG00000231304, TGFBR2, CLASP2,
MLH1, EPM2AIP1, VILL, AC099332.1, ENSG00000223797, ZNF621, SEC22C, ZBTB47, SETD2, ENSG00000227398, SHISA5, UQCRC1, SLC26A6, WDR6, HEMK1, AC096920.1, ABHD14B, ACY1, APPL1, HESX1, ENSG00000174840, AC092418.2, SLC25A26, FRMD4B, MITF,
EIF4E3, PROS1, ARL13B, TMEM45A, PCNP, BBX, CIP2A, DZIP3, RETNLB, SPICE1, ENSG00000285943, TMEM39A, ADPRH, ENSG00000272967, COX17, EAF2, IQCB1, KALRN, MIR5092, ACAD9-DT, ACAD9, TMCC1, DBR1, ENSG00000249540, GK5,
ATR, U2SURP, U2SURP-AS1, PLSCR1, ENSG00000240216, TM4SF1, TM4SF1-AS1, ENSG00000244541, SSR3, TIPARP, LINC00886, LINC02029, LINC00881, ENSG00000289409, VEPH1, LINC01322, NCEH1, AC108667.2, DNAJC19, SOX2-OT, MCCC1, ABCC5-AS1, ALG3, EEF1AKMT4, EEF1AKMT4-ECE2,
TRA2B, BCL6, TM4SF19, ENSG00000273331, SLBP, NSD2, NELFA, ZFYVE28, CFAP99, SH3TC1, ACOX3, TRMT44, HS3ST1, ENSG00000287778, ENSG00000250634, PI4K2B, SEPSECS, ENSG00000281501, RFC1, N4BP2, ENSG00000205794, LIMCH1, KCTD8, GNPDA2, DCUN1D4,
LNX1, CEP135, EXOC1-AS1, CRACD, UBA6, UBA6-DT, TMPRSS11F, RASSF6, SDAD1, FAM47E, SOWAHB, HNRNPD, ENSG00000272677, PLAC8, HSD17B11, NUDT9, SCPPPQ1, PKD2, PYURF, PIGY, HERC3, BANK1, ENSG00000246560, SLC9B1, ARHGEF38,
ENSG00000250522, CYP2U1-AS1, HADH, MCUB, ANK2, SNHG8, SNORA24, ARLN, MAD2L1, ENSG00000250938, LARP1B, LOC101927259, C4orf33, SLC7A11, RAB33B, RAB33B-AS1, TBC1D9, ENSG00000273472, NOAZFP, PRMT9, NR3C2, FBXW7, PPID, SH3RF1, HPF1,
ENSG00000229204, MIR4455, CCDC110, ENSG00000249679, SORBS2, LINC02236, OTULIN, OTULIN-DT, LOC646012, SKP2, LMBRD2, ENSG00000250629, DAB2, ENSG00000289699, RIMOC1, GPBP1, ENSG00000289152, PDE4D, MAST4, ENSG00000229666, TNPO1, ENSG00000249085, FCHO2, ENSG00000272081, SCAMP1,
SCAMP1-AS1, HOMER1, ZFYVE16, ENSG00000289317, FAM151B, FAM151B-DT, MSH3, DHFR, AC026726.1, COX7C, POLR3G, MBLAC2, LUCAT1, RHOBTB3, LNPEP, AC009126.1, FAM174A, FAM174A-DT, FBXL17, ENSG00000286503, ENSG00000224032, SNORA13, EPB41L4A-AS3, MCC, DTWD2,
SNX2, ENSG00000249996, GRAMD2B, LINC02863, AFF4, ZCCHC10, ENSG00000287054, C5orf15, CDKL3, SAR1B, SEC24A, PCBD2, ENSG00000279799, SMAD5, EGR1, ENSG00000289267, SPATA24, DNAJC18, VTRNA1-1, ENSG00000292256, VTRNA1-2, DIAPH1, ENSG00000289478, LARS1, CSNK1A1,
LARP1, HAVCR2, MED7, ZBED8, LOC105377730, LINC01411, UIMC1, MXD3, DBN1, NHP2, ENSG00000289726, MGAT1, ZFP62, TRIM52, ENSG00000248275, GMDS, GMDS-DT, AL138831.2, ENSG00000288904, EEF1E1, LOC105374910, ENSG00000265818, PAK1IP1, C6orf52, ENSG00000229931,
KIF13A, RNF144B, LNC-LBCS, AL022726.1, SOX4, TDP2, ACOT13, CARMIL1, H2AC6, H2BC4, ENSG00000291336, H4C4, ZNF184, H3C12, ITPR3, FKBP5, C6orf89, ZFAND3-DT, ZFAND3, TFEB, USP49, CCND3, UBR2, GNMT, SUPT3H,
ENPP5, TMEM14A, DST, MIR4282, IRAK1BP1, LCA5, AL391840.3, CEP162, AMD1, REV3L, TRAF3IP2-AS1, LINC02518, TSPYL1, RWDD1, ENSG00000289304, PKIB, TPD52L1, NCOA7, ECHDC1, LINC01013, ENSG00000280155, MAP7-AS1, PERP, ABRACL, STX11,
GINM1, PLEKHG1, EZR, EZR-AS1, RSPH3, TAGAP-AS1, WTAP, AGPAT4, ENSG00000112541, PDCD2, TMEM184A, UMAD1, ENSG00000283549, ICA1, ENSG00000229970, ENSG00000244239, ARL4A, ETV1, LOC105375170, IL6, ENSG00000289109, SKAP2, HIBADH, CPVL, ZNRF2,
ENSG00000196295, GARS1, TRGV7, RALA, AC004837.4, MPLKIP, SUGCT, ENSG00000290065, DBNL, ENSG00000288746, H2AZ2, ERV3-1, KCTD7, ENSG00000284461, BCL7B, ENSG00000289059, SEMA3D, ADAM22, CASD1, ENSG00000231170, TECPR1, ZNF394, ZKSCAN5, SLC12A9, SLC12A9-AS1,
ENSG00000228393, IFRD1, ENSG00000288640, TMEM168, FAM3C, IRF5, TSPAN33, TMEM209, SSMEM1, PARP12, RAB19, CNTNAP2, ZNF212, LOC155060, REPIN1, AGAP3, PRKAG2, XRCC2, HTR5A, NCAPG2, ENSG00000288985, MCPH1, MCPH1-DT, AGPAT5, ENSG00000249898,
PRAG1, ASAH1, ENSG00000245281, XPO7, INTS9, HMBOX1, SARAF, AC044849.1, ERLIN2, LOC102723701, EIF4EBP1, GOLGA7, KAT6A, VDAC3, THAP1, ENSG00000286837, SNAI2, ENSG00000288761, ENSG00000254314, XKR4-AS1, GGH, CSPP1, COPS5, TRAM1, LACTB2-AS1,
IL7, ENSG00000285744, ZFAND1, CHMP4C, AC084346.1, DPY19L4, INTS8, LAPTM4B, YWHAZ, ENSG00000202360, NACA4P, RRM2B, ENSG00000246263, SLC25A32, DCAF13, OXR1, NUDCD1, ENY2, DSCC1, SQLE, SQLE-DT, CYRIB, ENSG00000253720, NDRG1, SLC45A4,
ENSG00000254197, MAFA, CPSF1, AC233992.3, ZNF250, AL161449.2, SAXO1, RRAGA, RPS6, MTAP, ENSG00000264545, CDKN2A, CDKN2B, CAAP1, PLAA, APTX, AQP3, DNAI1, FAM219A, ATOSB, SPAG8, TMEM8B, HINT2, ENSG00000180071, ENSG00000204860,
KLF9, TLE4, GADD45G, ENSG00000285907, ENSG00000225511, ENSG00000290644, FAM120AOS, MIRLET7A1HG, ZNF367, CDC14B, ZNF510, CTSV, CORO2A, TBC1D2, NR4A3, ALDOB, ENSG00000270982, CT70, C9orf152, SLC31A2, RGS3, COL27A1, TMEM268, TRIM32, ASTN2,
GSN, AL513122.2, ZBTB6, ARPC5L, ENSG00000289285, RABEPK, MAPKAP1, ZBTB43, RALGPS1, FPGS, AL360268.2, CERCAM, DYNC2I2, RAPGEF1, TSC1, GFI1B, REXO4, VAV2, LINC02846, GPSM1, DKFZP434A062, CLIC3, LINC02908, BX255925.4, PNPLA7,
GRPR, RBBP7, GK, SRPX, ATP6AP2, MED14, ENSG00000234636, USP11, APEX2, FAAH2, OPHN1, SNX12, GLA, HNRNPH2, ZDHHC9, MOSPD1, IKBKG, HES4, C1orf159, AL139287.1, ATAD3B, NADK, GNB1, FAAP20, SKI,
MORN1, RER1, ARHGEF16, ENSG00000227589, LRRC47, LINC01345, ENSG00000233304, KCNAB2, PLEKHG5, KLHL21, EIF2S3P1, RERE, CTNNBIP1, KIF1B, CENPS, CENPS-CORT, AL139424.1, EXOSC10, ENSG00000230337, MAD2L2, MFN2, AL096840.2, MIIP, PRDM2, KAZN
